Organism: Homo sapiens
Source: ChEA3 tissue library, skin
Content: genes co-expressed with the factor in samples of this tissue

Co-expressed genes (300):
MEF2D, IQSEC1, PKD1, KDM6B, TOM1, RAPGEF1, STAT6, ZSWIM8, SUN2, RARA, RALGDS, SKI, ABCA2, PLXND1, SBNO2, ABR, SHANK3, TBC1D2B, H6PD, WDTC1, NCOR2, ARID5A, KMT2D, LRP1, TAMALIN,
CHD3, PIM3, CBX7, RP11-1212A22.1, ZNF316, TRAPPC9, STAT5B, AP2A2, PPP1R12C, HSPG2, CTDSP1, TNS1, MLLT6, NFATC2, RNPEPL1, BAHCC1, USP20, GAK, MAN2B1, MED12, AEBP1, ZMIZ2, IL17RA, PPP1R9B, NFIX,
MYO9B, TNRC18, FBXO31, STAT5A, HDAC5, TSNARE1, MAFK, ADAMTS10, ZZEF1, MYO15B, CDC42BPB, LDLRAD4, HLA-E, SLIT3, SPTAN1, PI4KA, FURIN, BOC, EML3, TRIM47, PKD1P1, ARRDC2, ABHD17A, ARHGEF1, GRAMD4,
SUPT6H, MAP1LC3A, CRY2, PBXIP1, TBC1D9B, ARHGEF10L, SBF1, KREMEN1, ESYT2, CIC, PPP6R2, ARHGAP30, MLXIP, ATP2A3, TUBGCP6, THRA, SLC49A3, C11orf96, NRROS, PLEKHM2, MAP3K3, RP11-958N24.1, ARHGAP31, JAK1, PNPLA2,
EVL, FOXO4, NUMA1, RAB11FIP3, SGSM2, ACSS1, KLC1, NPEPL1, DNM2, INF2, HECTD4, RIN3, PIEZO1, OSBPL5, TLE3, CD3E, CRIP2, ZNF862, WIPF1, IKBKB, KDM4B, ENGASE, PRKCH, FMOD, TNK2,
STAT3, GRK2, MAPK8IP3, KIFC3, CTDSP2, ADGRE5, AP5Z1, METRNL, FBRS, MEGF6, TOLLIP, RAI1, SIK2, SPI1, FYN, LAMB2, EPHX1, RXRA, MAPKAPK2, EXOC3, GNA11, ZFP36, SNX9, KLF13, COL6A1,
STK10, LGALS9, SLC12A7, PDGFRB, FNBP1, TMEM259, DEGS2, HGSNAT, LRCH4, MTSS2, MGRN1, LMNA, FGD3, ADCY7, LTBP3, CALCOCO1, OGDH, COL16A1, MYO18A, EEIG1, TTC7A, COL6A2, BCL3, CSF1R, ACAP3,
NOP53, SDK1, FZR1, NDEL1, HTT, TSPOAP1, RFTN1, LRP10, PHF1, MXD4, FZD1, RASSF5, DPP7, AGPAT3, ARHGAP45, OS9, CYTH1, ZER1, ANAPC2, SLC38A10, NUCB1, SLC25A25, CLSTN3, P2RY8, EHBP1L1,
CRTC3, FCGRT, KMT2B, TBC1D10C, MADD, CYB5R3, TNXB, DAB2IP, IL16, ADGRA2, FBLN2, KSR1, ARHGAP9, ARAP1, TPPP3, CTDP1, SORBS3, USF2, PNMA8B, GPR183, POLR2A, NPIPB5, CSRNP1, PNPLA7, PFKL,
REXO1, KDM5C, CST3, TNFSF12, NPIPA1, PLVAP, ZBED1, MEDAG, PTPRT, ADD1, PARVG, ITGB2, SIN3B, SNX1, TPCN1, TSKU, TOM1L2, SRRM2, SEPTIN5, GAB2, SPSB1, AKAP13, NFIC, NAPA, AKT2,
LGALS2, RNH1, KIF13B, RAB11B, ALOX5, TENM4, TRAF3, ULK3, RELB, SAMHD1, FAM193B, MAP4, PPP6R1, TYK2, PLCB2, NLRC5, GMIP, PTGDS, LSP1, NR4A1, AKNA, PACS1, TMEM63A, PI4KB, UBTF,
CORO1A, FGR, CD74, RASAL3, COL8A2, TLE5, CD81, CIMAP1B, WASF2, MIB2, SNED1, ULK1, PML, FHIP2B, LRRC32, JUNB, CEBPA, CDON, GRID1, SAMD4B, CRTC1, ARHGAP4, ACVRL1, CEBPB, TNS2

Transcription factor: NFATC1 (nuclear factor of activated T cells 1)
